Disease: developmental and epileptic encephalopathy 75
Species: Homo sapiens
Database: Alliance of Genome Resources disease annotations
Description: A developmental and epileptic encephalopathy characterized by onset in the first months of life of severe refractory seizures, multifocal spikes and hypsarrhythmia on EEG, severely impaired intellectual development with inability to walk, absent speech, and hypotonia with axial hyperreflexia that has material basis in homozygous or compound heterozygous mutation in the PARS2 gene on chromosome 1p32.3.
Identifier: DOID:0112211
Synonyms: DEE75; early infantile epileptic encephalopathy 75; EIEE75; PARS2-RELATED CONDITION
Parent terms: is a early infantile epileptic encephalopathy; is a autosomal recessive disease; is a developmental and epileptic encephalopathy
Evidence codes: IAGP association of genotype and phenotype

Associated genes (1):
- PARS2 (prolyl-tRNA synthetase 2, mitochondrial): implicated, IAGP
